Organism: Homo sapiens
Source: Harmonizome dataset DISEASES Text-mining Gene-Disease Association Evidence Scores 2025
Set type: disease
Association: gene-disease associations from automated text-mining of biomedical literature
Measurement: association by text-mining

Genes (140):
LMOD1 IL5 IL10 IL4 IFNG ERV3-1 ERVFRD-1 CD4 IL13 ERVW-1 GATB RNASE2 DSG1 KCNMA1 EPX IL2 RBP3 TGFB1 TLR2 RNASE3 IL6 TNF DDX23 IL4R CD8A
CCL11 FAR2 CYP3A4 CHIA HSPD1 FOXP3 IL1B IL17A TXNRD3 TLR6 CHIT1 TLR4 ALB ONECUT3 IMPA1 ACE2 CCL3 TMOD2 CXCL8 KRTAP1-3 SOX3 PRG2 ADGRL1 SLCO6A1 ABCB1
CTSL CCL5 PPIG SH2D3A TMOD3 S100A9 GPT HPGDS TRIM21 COPS7A TMOD1 CSF2 SAG MAGEH1 TMOD4 AAK1 TCF15 ENTPD3 KCNH2 PXDN CALR PXDNL TMPRSS2 PPP1CA IL1A
IL9 ALAD HLA-DQA1 ENTPD8 CTLA4 APOD RCN1 MIF CCL4 MYD88 SLC7A1 ZAN CXCL10 CTRL CCDC85A SHPK IL33 GPT2 FECH TLR1 MT4 TLR3 VEGFC CCL2 LMOD2
IL19 CRISP1 P2RX4 RO60 CCR5 IFNA1 PGLYRP1 TPP2 KPNB1 TBL1X LGMN ADGRL2 IFNB1 AJM1 RNASE13 TNFRSF18 TSLP CST4 CRISP2 CCL17 DHFR CTSS ANK2 CTSG FGF2
LTF CLC TLR9 CCL13 SDF4 HLA-DQB1 SIRT5 DHFR2 CCL24 PRB1 SERPINA3 COQ2 CR1 FCGR3A CRP

Gene list: Onchocerciasis
A filariasis that involves parasitic infection caused by the nematode Onchocerca volvulus, which is transmitted to humans through the bite of a blackfly of the genus Simulium. The worms spread throughout the body and, when they die, cause intense itching and a strong immune system response that can destroy nearby tissue. The symptoms include pruritus, dermatitis, blindness, onchocercomata (subcutaneous nodules), and lymphadenopathy. (Human Disease Ontology, DOID_11678)
